Organism: Bos taurus
Source: Gene Ontology annotations
Aspect: molecular function
Evidence codes: IBA biological aspect of ancestor; IEA electronic annotation; ISS sequence or structural similarity

Genes annotated directly (7):
- TAF1C (TATA-box binding protein associated factor, RNA polymerase I subunit C): enables, IEA
- SMARCA4 (SWI/SNF related, matrix associated, actin dependent regulator of chromatin, subfamily a, member 4): contributes to, IEA
- F1MP59: enables, IBA
- G3N2A6: enables, IBA
- TAF1B (TATA-box binding protein associated factor, RNA polymerase I subunit B): enables, IEA; ISS; IBA
- SMARCB1 (SWI/SNF related, matrix associated, actin dependent regulator of chromatin, subfamily b, member 1): contributes to, IEA
- TBP (TATA-box binding protein): enables, ISS

GO term: RNA polymerase I core promoter sequence-specific DNA binding
Binding to a regulatory region composed of the transcription start site and binding sites for transcription factors of the RNA polymerase I transcription machinery. This site is often referred to as the CORE element. In mammalian cells, the CORE element functions in conjunction with the Upstream Control Element (UCE), while in fungi, protozoa, and plants, the CORE element functions without a UCE.
Identifier: GO:0001164
Synonyms: RNA polymerase I CORE element sequence-specific DNA binding
Parent terms: is a core promoter sequence-specific DNA binding; is a RNA polymerase I transcription regulatory region sequence-specific DNA binding
